cysteine-type deubiquitinase activity
Schizosaccharomyces pombe, Gene Ontology annotations

An thiol-dependent isopeptidase activity that cleaves ubiquitin from a target protein to which it is conjugated.

Identifier: GO:0004843
Synonyms: thiol-dependent deubiquitinase; thiol-dependent ubiquitin-specific protease activity; thiol-dependent ubiquitinyl hydrolase activity
Parent terms: is a cysteine-type peptidase activity; is a deubiquitinase activity
Aspect: molecular function
Evidence codes: EXP inferred from experiment; IBA biological aspect of ancestor; IDA direct assay; IEA electronic annotation; IGI genetic interaction; ISS sequence or structural similarity; NAS non-traceable author statement; TAS traceable author statement

Genes annotated directly (10):
- mug105 (ubiquitin-fold modifier-specific protease): enables, EXP PMID:29476094; IEA
- ubp3 (ubiquitin hydrolase Ubp3): enables, IGI with sec3 (has input sec3; part of cytoplasm protein quality control by the ubiquitin-proteasome system) PMID:28765280; IEA; IBA
- ubp5 (ubiquitin hydrolase Ubp5): enables, EXP PMID:28947618; IEA; IBA
- sgf73 (SAGA complex deubiquitinating submodule subunit Sgf73): contributes to, TAS PMID:25526805
- ubp15 (ubiquitin hydrolase Ubp15): enables, EXP PMID:28947618; IEA; IBA
- uch2 (ubiquitin hydrolase Uch2): enables, IGI with sec3 (has input sec3; part of cytoplasm protein quality control by the ubiquitin-proteasome system) PMID:28765280; IEA; IBA
- otu1 (ubiquitin-specific protease OTU1): enables, IEA; ISS; IBA
- miy1 (cysteine-type deubiquitinase Miy1): enables, IEA
- ubp8 (SAGA complex ubiquitin Ubp8): enables, IDA (has input htb1) PMID:29352077; IEA; ISS; IBA
- ubp10 (ubiquitin C-terminal hydrolase Ubp10): enables, IEA

Genes annotated directly: enables, IEA; IBA (12):
- otu2 (OUT family ubiquitin-specific cysteine protease Otu2)
- ubp1 (ubiquitin hydrolase Ubp1)
- ubp11 (ubiquitin hydrolase Ubp11)
- ubp12 (CSN-associated deubiquitinating enzyme Ubp12)
- ubp14 (ubiquitin hydrolase Ubp14)
- ubp16 (ubiquitin hydrolase Ubp16)
- ubp2 (ubiquitin hydrolase Ubp2)
- ubp4 (ubiquitin hydrolase Ubp4)
- ubp6 (ubiquitin hydrolase Ubp6)
- ubp7 (ubiquitin hydrolase Ubp7)
- ubp9 (ubiquitin hydrolase Ubp9)
- uch1 (ubiquitin hydrolase Uch1)

Complexes and other annotated entities (1):
- SAGA complex: enables, NAS PMID:19056896
